# Bell's palsy

Organism: Xenopus laevis
Source: Alliance of Genome Resources disease annotations
Evidence codes: IEA electronic annotation

A facial paralysis resulting from dysfunction in the cranial nerve VII (facial nerve).

Associated genes (2):
- ppia.S (peptidylprolyl isomerase A (cyclophilin A) S homeolog): marker via orthology, IEA based on PPIA (Hsa)
- ppia.L (peptidylprolyl isomerase A (cyclophilin A) L homeolog): marker via orthology, IEA based on PPIA (Hsa)

Identifier: DOID:12506
Synonyms: acute idiopathic facial neuropathy; acute inflammatory facial neuropathy; Bell's (facial) palsy; Bell's Palsies; Bell palsies; Bell palsy
Parent terms: is a facial paralysis; is a syndrome; is a Herpesviridae Infections
